# peroxisome fission

Organism: Mus musculus
Source: Gene Ontology annotations
Aspect: biological process
Evidence codes: IBA biological aspect of ancestor; IEA electronic annotation; IMP mutant phenotype; ISO sequence orthology; ISS sequence or structural similarity

The division of a mature peroxisome within a cell to form two or more separate peroxisome compartments.

Genes annotated directly (11):
- Acot8 (acyl-CoA thioesterase 8): involved in, IEA; ISO
- Acox1 (acyl-Coenzyme A oxidase 1, palmitoyl): involved in, ISO
- Dnm1l (dynamin 1-like): involved in, IMP PMID:29853636; ISS; IBA; IEA; 1 more
- Fis1 (fission, mitochondrial 1): involved in, ISS; IBA; IEA; ISO; 1 more
- Mff (mitochondrial fission factor): involved in, ISO
- Opa1 (OPA1, mitochondrial dynamin like GTPase): involved in, IBA
- Pex11a (peroxisomal biogenesis factor 11 alpha): involved in, IEA; IBA; ISO
- Pex11b (peroxisomal biogenesis factor 11 beta): involved in, IEA; IBA; ISO
- Pex11g (peroxisomal biogenesis factor 11 gamma): involved in, IEA; IBA; ISO
- Pex19 (peroxisomal biogenesis factor 19): involved in, IEA; ISO
- Sec16b (SEC16 homolog B, endoplasmic reticulum export factor): involved in, IEA; ISO

Identifier: GO:0016559
Synonyms: peroxisome division; peroxisome proliferation
Parent terms: is a organelle fission; part of peroxisome organization
